PVDR
Caenorhabditis elegans, WormBase anatomy annotations

Neuron, lateral process adjacent to excretory canal

Identifier: WBbt:0004088
Parent terms: is a posterior lateral right ganglion; is a PVD

Genes expressed here (73):
- asic-1 (Degenerin-like protein asic-1): WBPaper00064563
- bicd-1 (Protein bicaudal D homolog): WBPaper00037977; WBPaper00055360
- catp-8 (putative manganese-transporting ATPase catp-8): WBPaper00060223; WBPaper00061583
- chdp-1 (Calponin homology domain-containing protein): WBPaper00064654
- coq-8 (Atypical kinase coq-8, mitochondrial): WBPaper00027036
- deg-3 (Acetylcholine receptor subunit alpha-type deg-3): WBPaper00002167
- degt-1 (Acid-sensing ion channel 1): WBPaper00036335
- del-1 (Amiloride-sensitive sodium channel subunit alpha;Degenerin del-1): WBPaper00058871
- des-2 (Acetylcholine receptor DES-2-like protein;Acetylcholine receptor subunit alpha-type des-2): WBPaper00003338
- dip-2 (AMP-dependent synthetase/ligase domain-containing protein;DMAP1-binding domain-containing protein): WBPaper00055562
- dma-1 (LRRCT domain-containing protein): WBPaper00040470; WBPaper00048568; WBPaper00055360; 1 more
- dop-1 (Dopamine receptor 1): WBPaper00024527
- dop-3 (Dopamine receptor 3): WBPaper00024527
- dsc-1 (Homeobox protein dsc-1): WBPaper00026870
- eat-4 (Major facilitator superfamily (MFS) profile domain-containing protein;putative vesicular glutamate transporter eat-4): WBPaper00003349; WBPaper00044482; WBPaper00060815
- egl-43 (Zinc finger protein egl-43): WBPaper00003422
- egl-46 (Transcription factor egl-46): WBPaper00004624; WBPaper00006247; WBPaper00045993
- exc-7 (RRM domain-containing protein): WBPaper00058767
- exl-1 (Chloride intracellular channel exl-1): WBPaper00027655
- exoc-8 (Exocyst component Exo84 C-terminal domain-containing protein;PH domain-containing protein): WBPaper00048568
- F49H12.4 (uncharacterized protein): WBPaper00031532; WBPaper00040955
- fkh-8 (Forkhead box protein pes-1): WBPaper00065747
- flp-22 (SPSAKWMRF-amide 3): WBPaper00024197
- flp-4 (FMRF-Like Peptide): WBPaper00024197; WBPaper00055360
- fmi-1 (Cadherin EGF LAG seven-pass G-type receptor fmi-1): WBPaper00037648
- gab-1 (Gamma-aminobutyric acid receptor subunit beta): WBPaper00050266
- glr-4 (GLutamate Receptor family (AMPA)): WBPaper00004567; WBPaper00060815
- goa-1 (Guanine nucleotide-binding protein G(o) subunit alpha): WBPaper00002141
- hpo-30 (Clc-like protein): WBPaper00043988; WBPaper00048568
- hsp-4 (Endoplasmic reticulum chaperone BiP homolog;Heat shock 70 kDa protein D): WBPaper00046895
- inpp-5K (Inositol polyphosphate 5-phosphatase): WBPaper00054995
- inx-12 (Innexin-12): WBPaper00034741
- kcnl-1 (Calmodulin-binding domain-containing protein): WBPaper00061002
- kpc-1 (Furin-like protease kpc-1): WBPaper00045755
- lgc-12 (Ligand-Gated ion Channel): WBPaper00044839
- lgc-37 (Ligand-Gated ion Channel): WBPaper00050266
- lgc-53 (Neur_chan_memb domain-containing protein): WBPaper00050525
- lin-39 (Homeobox protein lin-39): WBPaper00060123; WBPaper00062521
- lin-41 (Protein lin-41): WBPaper00061922
- max-2 (Serine/threonine-protein kinase max-2;non-specific serine/threonine protein kinase): WBPaper00028729
- mec-10 (Degenerin mec-10): WBPaper00001871; WBPaper00036335
- mec-17 (Alpha-tubulin N-acetyltransferase 1;N-acetyltransferase domain-containing protein): uncertain, WBPaper00054879
- mec-19 (uncharacterized protein): WBPaper00040420
- mec-3 (Mechanosensory protein 3): WBPaper00001237; WBPaper00060123; WBPaper00060815
- mec-6 (Mechanosensory abnormality protein 6): WBPaper00005591
- mec-7 (Tubulin beta-1 chain): WBPaper00001829; WBPaper00002018
- mec-9 (Kunitz/Bovine pancreatic trypsin inhibitor domain protein): WBPaper00002379
- mir-124 (ncRNA): WBPaper00035973
- nhr-111 (Nuclear hormone receptor family member nhr-111): WBPaper00041200
- nlg-1 (Carboxylesterase type B domain-containing protein;Neuroligin-1): WBPaper00035615; WBPaper00038444
- nlp-11 (Neuropeptide-like peptide 11): WBPaper00004975
- nlp-12 (Neuropeptide-Like Protein): WBPaper00058871
- noca-2 (EF-hand domain-containing protein): WBPaper00064679
- npr-12 (G-protein coupled receptors family 1 profile domain-containing protein): WBPaper00053516
- npr-2 (G-protein coupled receptors family 1 profile domain-containing protein): WBPaper00046166
- ocr-2 (Ion transport domain-containing protein): WBPaper00060815
- oig-8 (Ig-like domain-containing protein): WBPaper00051345
- osm-9 (Ion transport domain-containing protein): WBPaper00002930
- pezo-1 (Piezo-type mechanosensitive ion channel component 1): WBPaper00062438
- pkc-1 (Protein kinase C;Protein kinase C-like 1B): WBPaper00001919
- rab-10 (Ras-related protein Rab-10): WBPaper00048568
- sax-3 (Protein sax-3): WBPaper00055911
- sax-7 (Fibronectin type-III domain-containing protein;Neuroglian): WBPaper00055911
- ser-2 (G-protein coupled receptors family 1 profile domain-containing protein;Tyramine receptor Ser-2): WBPaper00006180; WBPaper00060815
- srab-12 (Serpentine Receptor, class AB (class A-like)): WBPaper00024667
- tiam-1 (DH domain-containing protein): WBPaper00036375; WBPaper00041074
- top-1 (DNA topoisomerase 1): WBPaper00040927
- trpa-1 (Ion transport domain-containing protein;Transient receptor potential cation channel subfamily A member 1 homolog): WBPaper00029313
- tyra-2 (Tyramine receptor tyra-2): WBPaper00026606
- unc-32 (V-type proton ATPase 116 kDa subunit a 1): WBPaper00004601
- unc-62 (Homeobox protein unc-62): WBPaper00048777; WBPaper00060123
- unc-7 (Innexin;Innexin unc-7): WBPaper00034741
- unc-86 (Transcription factor unc-86): WBPaper00001357; WBPaper00060123; WBPaper00060815

Genes expressed here: WBPaper00036375 (7):
- atg-18 (Autophagy-related protein 18)
- casy-1 (Calsyntenin C-terminal domain-containing protein;Secreted calsyntenin-1)
- paqr-1 (Adiponectin receptor protein 1;Progestin and adipoQ receptor-like protein 1)
- frm-8 (FERM and PDZ domain-containing protein 4)
- frm-4 (FERM domain-containing protein)
- erm-1 (Moesin/ezrin/radixin homolog 1)
- egl-3 (Neuroendocrine convertase 2)

Genes expressed here: WBPaper00046432 (12):
- dcr-1 (Death-promoting deoxyribonuclease)
- mbl-1 (Muscleblind-like protein)
- rbm-39 (RRM domain-containing protein)
- cgh-1 (ATP-dependent RNA helicase cgh-1)
- rsp-6 (putative splicing factor, arginine/serine-rich 6)
- set-2 (Histone-lysine N-methyltransferase set-2)
- larp-5 (HTH La-type RNA-binding domain-containing protein)
- ddx-17 (RNA helicase)
- rsp-3 (putative splicing factor, arginine/serine-rich 3)
- sup-26 (RRM domain-containing protein)
- cpb-3 (Cytoplasmic polyadenylation element-binding protein 3)
- mtr-4 (mRNA transport homolog 4)

Genes expressed here: WBPaper00060123 (17):
- ceh-21 (Homeobox protein ceh-21)
- ceh-74 (Homeobox domain-containing protein)
- ceh-44 (Homeobox protein cut-like ceh-44)
- ceh-20 (Homeobox protein ceh-20)
- ceh-58 (Homeobox domain-containing protein)
- ceh-48 (One cut domain family member)
- zfh-2 (Zinc Finger and Homeobox;Zinc finger homeobox protein 4;Zinc finger protein)
- hmbx-1 (Homeobox-containing protein 1)
- ceh-82 (Homeobox domain-containing protein)
- ceh-38 (Homeobox protein ceh-38;One cut domain family member)
- ceh-18 (Homeobox protein ceh-18;POU domain protein)
- ceh-30 (Homeobox protein ceh-30)
- ceh-39 (Homeobox protein ceh-39)
- ceh-89 (Homeodomain-only protein)
- ceh-100 (Homeobox domain-containing protein)
- ceh-88 (Homeobox domain-containing protein)
- ceh-41 (Homeobox domain-containing protein)
